Pericyte, Olfactory neuroepithelium
Homo sapiens, CellMarker 2.0

Cell Ontology: CL:0000669
Papers: Single cell analysis of olfactory neurogenesis and differentiation in adult humans. Nature neuroscience 2020 (PMID 32066986)
Tissue: Olfactory neuroepithelium
Condition: normal

Marker genes (2):
- SOX17 (SRY-box transcription factor 17): experiment (PMID 32066986)
- ENG (endoglin): experiment (PMID 32066986)
